TfIIEalpha
Drosophila melanogaster, FlyEnrichr library GO Biological Process 2018

Set type: genes annotated to a Gene Ontology biological process

Genes (94):
- Ada3 (transcriptional Adaptor 3)
- aly (always early)
- Antp (Antennapedia)
- ATbp ((A+T)-stretch binding protein)
- ath (athos)
- Bap55 (Brahma associated protein 55kD)
- C15 (C15)
- cad (caudal)
- Camta (Calmodulin-binding transcription activator)
- caup (caupolican)
- Cdk7 (Cyclin-dependent kinase 7)
- Cdk9 (Cyclin-dependent kinase 9)
- CG10462 (uncharacterized protein)
- CG12071 (uncharacterized protein)
- CG16903 (uncharacterized protein)
- CG42830 (uncharacterized protein)
- CG8944 (uncharacterized protein)
- CG9215 (uncharacterized protein)
- crc (cryptocephal)
- CrebA (Cyclic-AMP response element binding protein A)
- CrebB (Cyclic-AMP response element binding protein B)
- CycT (Cyclin T)
- Dlip3 (Dorsal interacting protein 3)
- Dref (DNA replication-related element factor)
- drm (drumstick)
- dsx (doublesex)
- dysf (dysfusion)
- e(y)2 (enhancer of yellow 2)
- e(y)3 (enhancer of yellow 3)
- E2f1 (E2F transcription factor 1)
- ebd1 (earthbound 1)
- Eip74EF (Ecdysone-induced protein 74EF)
- esc (extra sexcombs)
- esg (escargot)
- eve (even skipped)
- foxo (forkhead box, sub-group O)
- ftz (fushi tarazu)
- HGTX (HGTX)
- Hr96 (Hormone receptor-like in 96)
- hyx (hyrax)
- Iswi (Imitation SWI)
- koko (kokopelli)
- lab (labial)
- Lim1 (LIM homeobox 1)
- Lpin (Lipin)
- lz (lozenge)
- Met (Methoprene-tolerant)
- msl-1 (male-specific lethal 1)
- msl-3 (male-specific lethal 3)
- MTF-1 (Metal response element-binding Transcription Factor-1)
- mu2 (mutator 2)
- NC2beta (Negative Cofactor 2beta)
- nej (nejire)
- Nelf-E (Negative elongation factor E)
- NfI (Nuclear factor I)
- nsl1 (non-specific lethal 1)
- oc (ocelliless)
- onecut (onecut)
- org-1 (optomotor-blind-related-gene-1)
- ouib (ouija board)
- pho (pleiohomeotic)
- pros (prospero)
- Saf6 (SAGA factor-like TAF6)
- sage (salivary gland-expressed bHLH)
- sno (strawberry notch)
- Snr1 (Snf5-related 1)
- sob (sister of odd and bowl)
- Spt5 (Spt5)
- Sry-delta (Serendipity delta)
- Su(H) (Suppressor of Hairless)
- su(Hw) (suppressor of Hairy wing)
- Taf1 (TBP-associated factor 1)
- Taf2 (TBP-associated factor 2)
- Taf4 (TBP-associated factor 4)
- Taf5 (TBP-associated factor 5)
- Taf8 (TBP-associated factor 8)
- Taf9 (TBP-associated factor 9)
- tai (taiman)
- Tbp (TATA binding protein)
- TfIIA-S-2 (TfIIA-S-2)
- TfIIEbeta (Transcription factor IIEbeta)
- TfIIFalpha (Transcription factor IIFalpha)
- Trf (TBP-related factor)
- Trf2 (TATA box binding protein-related factor 2)
- trh (trachealess)
- Trl (Trithorax-like)
- trr (trithorax-related)
- trx (trithorax)
- tsh (teashirt)
- usp (ultraspiracle)
- Utx (Utx histone demethylase)
- vvl (ventral veins lacking)
- yki (yorkie)
- zld (zelda)
